fibrosis
Homo sapiens, Enrichr library OMIM Expanded

Set type: genes associated with a disease
Resource: http://www.omim.org/downloads

Genes (88):
- CSNK2A2 (casein kinase 2 alpha 2)
- IQGAP1 (IQ motif containing GTPase activating protein 1)
- PTGIR (prostaglandin I2 receptor)
- CFTR (CF transmembrane conductance regulator)
- GTF2B (general transcription factor IIB)
- CDX2 (caudal type homeobox 2)
- PLAG1 (PLAG1 zinc finger)
- ADCY5 (adenylate cyclase 5)
- TFAP2A (transcription factor AP-2 alpha)
- CAV3 (caveolin 3)
- CSNK2A1 (casein kinase 2 alpha 1)
- EGFR (epidermal growth factor receptor)
- ARHGEF4 (Rho guanine nucleotide exchange factor 4)
- NFKB1 (nuclear factor kappa B subunit 1)
- HNF1A (HNF1 homeobox A)
- AIP (AHR interacting HSP90 co-chaperone)
- ARNT (aryl hydrocarbon receptor nuclear translocator)
- POU2F1 (POU class 2 homeobox 1)
- CREBBP (CREB binding lysine acetyltransferase)
- CRHR1 (corticotropin releasing hormone receptor 1)
- CAV1 (caveolin 1)
- TERT (telomerase reverse transcriptase)
- ADORA2A (adenosine A2a receptor)
- CFM1 (cystic fibrosis modifier 1)
- ADRB2 (adrenoceptor beta 2)
- JAK1 (Janus kinase 1)
- BUB1 (BUB1 mitotic checkpoint serine/threonine kinase)
- FUS (FUS DNA/RNA binding protein)
- CTNNB1 (catenin beta 1)
- PTPRU (protein tyrosine phosphatase receptor type U)
- EP300 (EP300 lysine acetyltransferase)
- CXCR2 (C-X-C motif chemokine receptor 2)
- HNF4A (hepatocyte nuclear factor 4 alpha)
- AXIN2 (axin 2)
- PPP2CA (protein phosphatase 2 catalytic subunit alpha)
- DRD1 (dopamine receptor D1)
- ADCY2 (adenylate cyclase 2)
- CCND1 (cyclin D1)
- KIF21A (kinesin family member 21A)
- RELA (RELA proto-oncogene, NF-kB subunit)
- MEN1 (menin 1)
- HSP90AA1 (heat shock protein 90 alpha family class A member 1)
- CREB1 (cAMP responsive element binding protein 1)
- AHR (aryl hydrocarbon receptor)
- HNF1B (HNF1 homeobox B)
- PTK2 (protein tyrosine kinase 2)
- THRA (thyroid hormone receptor alpha)
- STAT3 (signal transducer and activator of transcription 3)
- TSHR (thyroid stimulating hormone receptor)
- SFTPA1 (surfactant protein A1)
- CTBP1 (C-terminal binding protein 1)
- TGFB1 (transforming growth factor beta 1)
- GIPC1 (GIPC PDZ domain containing family member 1)
- SFTPA2 (surfactant protein A2)
- RGS18 (regulator of G protein signaling 18)
- CGA (glycoprotein hormones, alpha polypeptide)
- JAK2 (Janus kinase 2)
- DRD2 (dopamine receptor D2)
- CDK1 (cyclin dependent kinase 1)
- NR2F1 (nuclear receptor subfamily 2 group F member 1)
- SM2 (Hepatic fibrosis susceptibility due to Schistosoma mansoni infection)
- SMAD1 (SMAD family member 1)
- NHERF1 (NHERF family PDZ scaffold protein 1)
- KPNA2 (karyopherin subunit alpha 2)
- LHCGR (luteinizing hormone/choriogonadotropin receptor)
- PRKACA (protein kinase cAMP-activated catalytic subunit alpha)
- ADCY1 (adenylate cyclase 1)
- HDAC2 (histone deacetylase 2)
- GNAS (GNAS complex locus)
- FOS (Fos proto-oncogene, AP-1 transcription factor subunit)
- HMGA2 (high mobility group AT-hook 2)
- LHB (luteinizing hormone subunit beta)
- TSHB (thyroid stimulating hormone subunit beta)
- PPARA (peroxisome proliferator activated receptor alpha)
- AKAP13 (A-kinase anchoring protein 13)
- IGF1R (insulin like growth factor 1 receptor)
- OPRD1 (opioid receptor delta 1)
- NCOR2 (nuclear receptor corepressor 2)
- VIPR1 (vasoactive intestinal peptide receptor 1)
- APC (APC regulator of Wnt signaling pathway)
- PTPN13 (protein tyrosine phosphatase non-receptor type 13)
- TUBB3 (tubulin beta 3 class III)
- PHOX2A (paired like homeobox 2A)
- GNAQ (G protein subunit alpha q)
- PIK3R1 (phosphoinositide-3-kinase regulatory subunit 1)
- CEBPA (CCAAT enhancer binding protein alpha)
- GNAI2 (G protein subunit alpha i2)
- PTPRK (protein tyrosine phosphatase receptor type K)
